# WNK3 (WNK lysine deficient protein kinase 3)

Organism: Homo sapiens
Source: PTMsigDB
Category: kinase substrate sites from in vitro kinase-to-phosphosite screens

Substrates and sites (31):
- FXR2 (FMR1 autosomal homolog 2): T610
- SLC4A2 (solute carrier family 4 member 2): S51
- ACIN1 (apoptotic chromatin condensation inducer 1): S388
- KRT18 (keratin 18): S305
- CTTN (cortactin): S345
- CAT (catalase): S515; T511
- CTNNA1 (catenin alpha 1): S668
- RPL13 (ribosomal protein L13): S97
- MYH9 (myosin heavy chain 9): S1916
- ZRANB2 (zinc finger RANBP2-type containing 2): S310
- HNRNPU (heterogeneous nuclear ribonucleoprotein U): S248
- HDGFL2 (HDGF like 2): S396
- RANBP3 (RAN binding protein 3): T295
- NSFL1C (NSFL1 cofactor): S192; T73
- CNN3 (calponin 3): S213
- PFDN2 (prefoldin subunit 2): S22
- NUCLEOLIN (nucleolin multifunctional protein): S580
- SRPRB (SRP receptor subunit beta): S257
- RPL10A (ribosomal protein L10a): S2; S3
- TPI1 (triosephosphate isomerase 1): S106
- PLIN3 (perilipin 3): S163
- RPL26 (ribosomal protein L26): S9
- YBX3 (Y-box binding protein 3): T366
- EEF1D (eukaryotic translation elongation factor 1 delta): S70; T73
- NUSAP1 (nucleolar and spindle associated protein 1): S347
- GIGYF2 (GRB10 interacting GYF protein 2): S189
- RPSA (ribosomal protein SA): S2
- ANXA5 (annexin A5): S116; T111
- ANP32A (acidic nuclear phosphoprotein 32 family member A): S96
- HSP90B1 (heat shock protein 90 beta family member 1): S551
- PPP1R12A (protein phosphatase 1 regulatory subunit 12A): S853
